# beta-catenin binding

Organism: Dictyostelium discoideum
Source: Gene Ontology annotations
Aspect: molecular function
Evidence codes: IBA biological aspect of ancestor; IEA electronic annotation; IPI physical interaction

Binding to a catenin beta subunit.

Genes annotated directly (5):
- fip-1 (filament-interacting protein): enables, IBA
- lzic (hypothetical protein): enables, IEA
- vinA (vinculin A): enables, IPI with UniProtKB:Q02248 PMID:21393547; IPI with aarA PMID:21393547; IBA
- fip-2 (filament-interacting protein): enables, IBA
- DDB_G0281499 (vinculin-related protein): enables, IBA

Identifier: GO:0008013
Parent terms: is a protein binding
